CTP metabolic process
Danio rerio, Gene Ontology annotations

The chemical reactions and pathways involving CTP, cytidine triphosphate.

Identifier: GO:0046036
Synonyms: CTP metabolism
Parent terms: is a nucleoside triphosphate metabolic process; is a pyrimidine ribonucleoside triphosphate metabolic process; is a pyrimidine ribonucleotide metabolic process
Child terms with annotated genes: CTP biosynthetic process (16)
Aspect: biological process
Evidence codes: IBA biological aspect of ancestor

Genes annotated directly (1):
- entpd4 (ectonucleoside triphosphate diphosphohydrolase 4): involved in, IBA

Further genes annotated to more specific terms (16):
uck2b, uck2a, nme9, nme2a, ctps1b, nme4, nme2b.1, uckl1a, ctps1a, uck1, nme7, nme3, si:ch211-243j20.2, nme6, nme5, uckl1b
